# Nasopalpebral Lipoma Coloboma Syndrome

Organism: Rattus norvegicus
Source: Rat Genome Database disease ontology annotations
Evidence codes: ISO sequence orthology

Genes annotated directly (1):
- Zdbf2 (zinc finger, DBF-type containing 2): ISO from ClinVar PMID:27139419

Identifier: DOID:9005806
Synonyms: Palpebral coloboma lipoma Syndrome
Parent terms: is a coloboma; is a eyelid benign neoplasm; is a syndrome; is a lipoma; is a Multiple Abnormalities
